Organism: Homo sapiens
Source: ChEA3 tissue library, colon
Content: genes co-expressed with the factor in samples of this tissue

Co-expressed genes (300):
MTRNR2L11, SFMBT2, MPEG1, HLA-DMA, GPRIN3, CIITA, HLA-DRA, EDEM1, GPR183, HLA-DQB1, FNIP2, ZMIZ1, LDLRAD4, ADA2, RPL32P1, DOCK10, HLA-DPB1, FOSL2, SCN4B, FLT3, HIVEP1, WDFY4, NFKB1, NR4A3, FCER1A,
RP13-228J13.8, EP300, HLA-DOA, KLHL6, KDM6B, CCL22, HLA-DRB4, MRPL37P1, QRSL1P3, ZSWIM6, ZNF331, RAPGEF1, CD80, PRDM1, OR52J1P, KMT2E, CLEC4F, SUSD6, KCTD9P1, LRRC18, ATXN7, NR4A2, DAPK1, FCGR2C, RP11-254B13.4,
NANOGP4, PHACTR1, TBC1D9, TET2, SERPINB9, FGD2, HLA-DRB1, AOAH, RP11-404F10.6, GAB2, ZEB2, NONOP2, C10orf71, ADAM28, HLA-DPA1, ARHGEF6, ITSN2, APAF1, OR2T2, KLF3P1, HLA-DPA2, SH2B3, CD86, LRRFIP1, AKAP13,
NCKAP1L, RP11-404O13.4, CAP2P1, FAM193A, MXD1, PTP4A2, EMILIN2, ATP8B4, EEIG2, HIVEP2, IL13RA1, HIPK1, C17orf107, NPIPB4, CD207, STK17B, SLAMF7, CCR5, ZNF217, PIK3CG, CD1E, MOB3B, CCL3L1, NCOA3, GNAQ,
DNASE1L3, MYCL, GOLGA8N, SATB1, NCOA1, CD83, CXCR4, ZNF366, OR9Q2, OR5M5P, HLA-DMB, PLXDC2, OR2T7, DOCK2, XCR1, DAPP1, GRK3, MTCYBP3, LY9, MTND4P14, CHMP1B, CH17-8C20.5, IRF8, KRTAP4-2, BICRAL,
CYSLTR2, ELMO1, NFATC2, TMEM131, PTPRJ, ITGA4, ZNF415P1, ST8SIA4, AHR, KAT2B, OR7E100P, MTRNR2L6, RPS16P5, DENND4A, PRDM2, AC010733.5, OR10J2P, BMF, CELF2, GPR132, ADGRE4P, IL10RA, N4BP1, PSMD8P1, CD1C,
GCSAM, OR8B2, PHACTR2P1, FARP2, FGL2, SAMHD1, RP11-34E5.4, MS4A14, NFKBIZ, FNBP1, GNA13, POGZ, CPVL, MTMR10, TAF9BP1, CRYBG1, PTPN22, TAB2, SETD2, TRAK1, MTRNR2L10, EGR2, SLAMF8, HGSNAT, SGK1,
HECA, ZNF710, FCGR2B, PLA2G7, TPCN1, BRD4, MTRNR2L3, PAK1, HLA-DRB9, GPX6, MARF1, NLRP3, AC013264.1, MARK2P8, CCRL2, PHKB, LYST, STAT3, PLAUR, SLC15A3, LCP2, RPS23P8, RP1-3E10.2, IRF4, PFKFB3,
CD101, LY75, TTYH2, RP11-444K7.8, ABCA1, YBX1P8, RNF213, TGOLN2, GNGT2, RP11-848G14.5, CD4, C5orf58, RP11-575G13.2, GPCPD1, CBLB, GOLGA1, RP11-638I2.10, PHYKPL, DISC1, SSH2, BCL2L11, FAM117B, IGHEP2, OR7K1P, RP11-571F15.2,
EFCAB14, CDC42SE2, ICOSLG, RPL34P17, ZFP36, RASGEF1B, PDLIM1P4, CREBBP, TIFAB, RPS26P21, DOCK8, PIK3C2B, NCOA2, ZNF592, KLF3, RP11-404F10.5, CNGA4, RP11-361A21.3, MTND1P24, U82671.8, EIF4EP1, PLEKHA2, SMARCA2, TASL, DENND1B,
KMT2C, SIPA1L1, RC3H1, RUBCN, TET3, MTND5P3, ENTPD1, SH3PXD2A, SLC9A8, MTND1P11, FAM180B, NPIPB5, JMJD1C, GSAP, RP11-1109M24.13, C9orf72, PTPRE, DCANP1, USP17L6P, MYO9B, RAB11FIP1, TLE4, FOXO1, NAPSB, B4GALT1,
INO80D, PIK3R6, PNRC1, CCL3L3, CASP10, DTX3L, RNF19B, TRANK1, YPEL2, SULF2, OR52N1, SRC, RP13-228J13.6, IQGAP2, RLIMP1, CTSS, HIVEP3, PAG1, RNASE13, ST18, CD1B, SPDYE16, KDM2A, NEK4P1, SP1

Transcription factor: ETV6 (ETS variant transcription factor 6)
